Meckel syndrome 6
Danio rerio, Alliance of Genome Resources disease annotations

A Meckel syndrome that has material basis in an autosomal recessive mutation of the CC2D2A gene on chromosome 4p15.32.

Identifier: DOID:0070120
Synonyms: Meckel-Gruber syndrome, type 6; Meckel syndrome, type 6; MKS6
Parent terms: is a Meckel syndrome; is a polycystic kidney disease; is a Encephalocele
Evidence codes: IEA electronic annotation

Associated genes (1):
- cc2d2a (coiled-coil and C2 domain containing 2A): implicated via orthology, IEA based on CC2D2A (Hsa)
